Transcription factor: PPARG (peroxisome proliferator activated receptor gamma)
Organism: Homo sapiens
Source: UniBind robust binding sites (part 1 of 8)
Method: ChIP-seq peaks with a well-placed motif match, within 1000 bases of a transcription start site; from most of the collection's experiments

Genes with a site, most supported first (19749):
PPP1R12B, CAT, ACACB, ETFB, C4orf46, ETFDH, ENSG00000231170, DTWD1, FAM227B, ECH1, ENSG00000279407, CDK11A, ENSG00000227775, UBXN1, ENSG00000289832, COQ5, WDFY2, ETFA, ENSG00000260851, DLG4, AC124283.1, RPS19, ROCK2, FBXO11, LOC100506235,
GMPPA, AC053503.5, ACSL3, SDCBP2, SDCBP2-AS1, ENSG00000289895, ADNP, CDK11B, FO704657.1, FOXJ3, TMEM53, ARMH1, RBM15, RBM15-AS1, MIA3, LOC124902403, MIR107, TSPAN4, ARAP1, SIK3, AP000936.1, VPS26B, NCAPD3, SCAF11, ENSG00000289046,
LETMD1, SLC61A1, CALCOCO1, MYL6, MYL6B-AS1, CHD8, PABPN1, SRCAP, SRCAP-AS1, ACADVL, ZBTB4, DRC3, TOM1L2, BRCA1, RNFT1, RNFT1-DT, TXNL1, NDUFS7, MIR7850, ZNF781, SNRPA, ENSG00000213904, ENSG00000289033, SELENOI, ADGRF3,
ANKRD53, CFLAR, MIR1244-1, ATP5PF, GABPA, Z82244.1, APOL6, AC099541.1, FAM13A, RPS3A, ZBED3-AS1, GDF9, UQCRQ, TMCO6, DCPH1, RMND1, IFRD1, LOC128031837, ENSG00000288640, TNPO3, TPI1P2, LUC7L2, INTS9, HMBOX1, KANK1,
CT70, HSDL2, RNU1-2, Y_RNA, LINC01778, LINC02884, ZNF687-AS1, SLC27A3, TMCO1, MPC2, PPP1R15B, ENSG00000288934, ENSG00000288874, NCOA4, BORCS7, ENSG00000270316, AL358790.1, ENSG00000288938, BCCIP, UROS, NR1H3, INTS4, RAB30, PICALM, TMEM135,
TAF1D, BKGD, ENSG00000284057, C11orf65, ZNF384, ENSG00000289303, PDE1B, SNRPF, SNRPF-DT, ENSG00000279180, HMGB1, SUGT1, SUGT1-DT, RNASE4, KLHL28, TOGARAM1, SLC39A9, ERH, LINC02289, AP3S2, UNC45A, RRN3, ENSG00000260735, C16orf95, C16orf95-DT,
ENSG00000181222, GOSR1, RPL23, SNORA21, RPL27, NBR2, ENSG00000279602, RPL38, MRO, WDR7, ILF3, ILF3-DT, CYP4F12, SUPT5H, ACTMAP, AP2S1, ZNF444, AC104695.4, RN7SL635P, WBP1, TTC31, CCDC142, GGCX, VAMP8, PTPN4,
LINC02478, ASNSD1, ASDURF, ENSG00000286165, GPBAR1, HM13-AS1, LOC100131496, RCAN1, RUNX1-AS1, CAMK1, TADA3, ARPC4, ARPC4-TTLL3, CCDC174, TGFBR2, OXSR1, SACM1L, ENSG00000230530, GLYCTK, TOMM70, LNP1, CNBP, LOC105374101, ARMC8, MBNL1-AS1,
AC092944.1, MCCC1, UTP3, HERC5, USP53, ENSG00000178636, MGST2, TILRLS, SLC30A5, SLC39A7, RXRB, PSMB1, CCDC146, ENSG00000214439, ENSG00000291121, TMEM209, SSMEM1, TMEM140, AC016813.1, RDH10, TMEM8B, HNRNPK, RMI1, AL133477.3, RBM18,
MRRF, GTF3C5, LOC105376306, TBL1X, LINC02766, USP48, ZBTB40, RBBP4, TSLIG1, NFYC, ZMYND12, PPCS, HS2ST1, BCAR3, TRMT13, SASS6, WARS2, WARS2-AS1, RNVU1-15, LIX1L-AS1, RBM8A, ENSG00000280778, ADAMTSL4, MIR4257, S100A2,
PRCC, PEX19, PFDN2, NIT1, ENSG00000224358, YOD1, LINC02608, NRP1, B3GAT3, WDR74, RNU2-2, PRDX5, TRMT112, PC, FZD4-DT, CEP126, CFAP68, FDXACB1, ENSG00000258529, MLF2, LPCAT3, C1RL, C1RL-AS1, CREBL2, INTS13,
FGFR1OP2, ATP5MC2, RDH5, DCTN2, LINC02453, TTC41P, HCAR1, ING1, ENSG00000259171, TRAJ29, IRF9, RBM25, PTGR2, ENSG00000258653, IRF2BPL, AC007686.3, CALM1, TSLIG3B, EXD1, CHP1, ZNF106, TRIM69, AC007950.2, MAN2C1, ENSG00000260274,
MRPS11, MRPL46, NR2F2, ENSG00000260565, PPP4C, AC135178.4, AC010761.5, PHF12, MED1, STAT5B, SP2, ENSG00000264920, TOB1, TOB1-AS1, COX11, STXBP4, PRR11, SKA2, PHLPP1, TPGS1, ENSG00000266933, PRKCSH, ODAD3, AC243960.3, ENSG00000289298,
TOMM40, ENSG00000267282, ERCC1, NAPA, PRMT1, AC023137.1, ENSG00000289567, AGBL5, THADA, PPP1R21, ENSG00000272663, KDM3A, TSLIG2, ENSG00000272994, CHCHD5, CLASP1, NIFK-AS1, ATF2, MIR933, AC096649.1, NFE2L2, USP37, CNOT9, PTMA, ADNP-AS1,
POLDIP3, Z93241.1, RNU12, PPARG, RPL15, GBE1, ZBTB20, HMCES, AC137695.3, MBNL1, CCNL1, LINC02015, ADIPOQ, MTTP, RPL34, RPL34-DT, AK6, RAD17, TAF9, WDR36, AC008572.1, HSD17B4, SRFBP1, BNIP1, ENSG00000253172,
NQO2, NQO2-AS1, RPS25P7, ZSCAN31, PRR3, GNL1, MAPK14, USP49, EEF1A1, SLC60A2, SLC60A2-DT, NCOA7-AS1, TBP, PMS2P7, STAG3L3, PDAP1, BUD31, CPED1, AC083880.1, SH2D4A, TACC1, THAP1, ENSG00000286837, RRS1, RRS1-DT,
AQP7, LOC105376020, ENSG00000288583, HINT2, UBQLN1-AS1, SLC25A25, ENSG00000101883, NKAPP1, FHL1, AURKAIP1, NADK, KIF1B, BX284668.6, ENSG00000290122, ENSG00000240490, SRSF4, TRAPPC3, SF3A3, ENSG00000272145, CDC20, CDC20-DT, DYNLT4, ENSG00000290041, TMED5, CCDC18,
AL356488.2, SCARNA2, AL049825.1, ENSG00000287978, ANP32E, ZNF687, RN7SL444P, ILF2, HAX1, SHC1, SLC50A1, ENSG00000289593, DEDD, SLC19A2, Z99572.1, MR1, NUCKS1, NSL1, TATDN3, MTARC1, MLLT10, KIAA1217, MASTL, YME1L1, HMGB1P7,
ITGB1-DT, PPRC1, SBF2, EIF4G2, LOC101928053, KC877392.1, LIN7C, BDNF-AS, AC068205.2, ESRRA, SF1, ENSG00000269038, PPP2R5B, VPS51, ANAPC15, POLD3, RAB30-DT, CCDC90B, ENSG00000255234, PHLDB1, KDM5A, CCDC77, MIR3649, PLEKHG6, C1S,
AMIGO2, PCED1B, ENSG00000269514, TMBIM6, PPP1R1A, BAZ2A, CAND1, NUP107, LOC100507250, ENSG00000236333, HSP90B1, MIR3652, UQCC6, WSB2, MLEC, SBNO1-AS1, USPL1, CAB39L, SETDB2, TDRD3, ARHGEF7, ARHGEF7-AS2, IPO4, AL136295.17, SDR39U1,
ENSG00000258744, RN7SL2, ENSG00000282885, ARID4A, ACOT2, AC005225.2, TMED10, AL691403.2, AL118558.3, ENSG00000289482, ZNF839, ZBTB42, ENSG00000276141, ENSG00000290399, SERF2, RNU6-132P, TTC23, LRRC28, EMP2, ABCA15P, ENSG00000283421, CDIPT, CDIPTOSP, AC120114.2, TBX6,
ZNF785, AC093249.2, SIAH1, KATNB1, IL34, INPP5K, CLUH, ASPA, SPATA22, CYB5D1, NAA38, SNHG29, ENSG00000277108, PEMT, AP2B1, ODAD4, STAT5A, COASY, RND2, NBR1, ENSG00000267002, ENSG00000267340, CDC27, PHB1, CUEDC1,
C1QTNF1-AS1, EIF4A3, ENSG00000279259, AC011498.1, HDGFL2, DPP9, FEM1A, AC005523.1, SWSAP1, AC024575.1, ZNF844, ZNF44, DNAJB1, TECR, MIR639, MRPL34, PIK3R2, ENSG00000268173, PSMD8, HNRNPUL1, TMEM91, CIC, ZNF575, ZNF225-AS1, ZNF225,
CLPTM1, IRF2BP1, HSD17B14, NUCB1, DKKL1, RRAS, U2AF2, ZNF587B, ZNF814, AGBL5-AS1, YPEL5, SOCS5, ENSG00000222005, LOC107985767, ENSG00000289855, WDPCP, MDH1, AC012368.1, SPR, AC062037.3, LIMS1, TANK, ENSG00000224467, AC016737.2, SF3B1,
CASP8, KLF7, TPX2, ENSG00000289492, BLCAP, AL161937.1, RAE1, GART, SLC19A1, SLC25A18, UFD1, CDC45, LGALS1, ATF4, MRTFA, SETD5, CIDEC, XPC, LSM3, BTD, CGGBP1, CIP2A, DZIP3, GSK3B, GSK3B-DT,
GOLGB1, ENSG00000288868, PLSCR1, SERP1, EIF2A, PIK3CA, PIK3CA-DT, TRMT10A, UBE2D3, ZGRF1, LARP7, FAT4, SMARCA5, FBXO8, ACSL1, TRIM23, TRAPPC13, SHLD3, AC010273.2, CENPH, ENSG00000280187, TENT2, PJA2, LINC01843, SPARC,
LINC01366, NOP16, HIGD2A, LINC01962, AC008443.9, AL031123.5, SIRT5, H4C5, H2AC10P, H2BC10, ENSG00000290789, ENSG00000289467, ENSG00000290051, AGPAT1, PIM1, OARD1, POLR1C, GTPBP2, SOD1P1, MAP3K7, LINC02541, NCOA7, SGK1, IFNGR1, UTRN,
SHPRH, MRPL18, TCP1, ENSG00000286805, LOC105375170, GGCT, ENSG00000196295, AC008080.3, ELN-AS1, PMS2P1, ENSG00000272752, ENSG00000290682, FAM185A, AC105052.5, ENSG00000228393, SSBP1, WEE2-AS1, LPL, ENSG00000202360, ENSG00000289405, AC083843.2, NOL6, TRBV25OR9-2, HSPA5, HSPA5-DT,
LRSAM1, RPL12, NOTCH1, FAM156A, UPRT, FIRRE, C1orf174, LINC01134, RPL22, CTNNBIP1, LZIC, NMNAT1, AL357140.2, RNU5E-1, AL021155.5, ENSG00000224321, ENSG00000158747, MICOS10, MICOS10-DT, ENSG00000270136, SYF2, AL031432.4, PIGV, FGR, TAF12,
BSDC1, SFPQ, THRAP3, EIF2B3, TXNDC12, BTF3L4, NEXN, FUBP1, ENSG00000284882, SELENOF, GTF2B, RN7SL653P, PSMA5, AHCYL1, WNT2B, SEC22B, ENSG00000289565, LOC124904613, RNU2-17P, ENSG00000203804, ENSG00000289457, AL391069.1, S100A16, GATAD2B, LOC101928059,
FLAD1, THBS3, SCAMP3, BCAN-AS2, TAGLN2, GORAB, GORAB-AS1, FMO4, PRDX6-AS1, SMG7-AS1, SWT1, TRMT1L, AL592114.3, CD46, AC025822.2, UPF2, MCM10, PHYH, CUL2, TYSND1, ASCC1, ANAPC16, SEC24C, LOC124902453, KAZALD1-DT,
SHOC2, BBIP1, CASP7, CCDC186, MIR2110, TIAL1, STIM1, STIM1-AS1, EIF3F, LDHA, PEX16, ZNF408, ARHGAP1, KBTBD4, NDUFS3, FNBP4, TAF6L, AP001160.2, SLC3A2, ATG2A, ENSG00000290057, AP000769.6, TALAM1, POLD4, PPP6R3,
NUMA1, LRRC51, LRTOMT, PCF11, HIKESHI, YAP1, ENSG00000287245, NNMT, RBM7, C11orf71, ENSG00000255663, IFT46, MIR100HG, FLI1, ITFG2-AS1, ITFG2, ENSG00000258325, TPI1, EMG1, PHB2, ENSG00000290146, LINC02366, APOLD1, CCDC91, AC022364.1,
ENSG00000226472, ENSG00000290531, SLC38A2, ENSG00000257906, TNS2, AAAS, ATF7, ATF7-NPFF, CBX5, HNRNPA1, MMP19, RAB5B, AC073896.4, TBC1D15, ENSG00000257820, ENSG00000289510, TBX3, TAOK3, OGFOD2, ABCB9, ENSG00000256028, SBNO1, MIR8072, ENSG00000236617, N4BP2L2,
ENSG00000234535, MRPS31, FNDC3A, NDRG2, ARHGEF40, BCL2L2, BCL2L2-PABPN1, DHRS4, ARHGAP5, ENSG00000258655, AL627171.1, DMAC2L, ATP6V1D, ZFP36L1, ALDH6A1, ATXN3, MOK, ARHGAP11B-DT, ARHGAP11B, RAD51, RAD51-AS1, TYRO3, ENSG00000259838, TMEM87A, GANC,
SHF, ENSG00000273674, AP4E1, HERC1, PPCDC, HMG20A, PEAK1, CIB2, ENSG00000259699, LOC101929566, MGRN1, NUBP1, ENSG00000289073, ERI2, DCUN1D3, LYRM1, PRR14, FBXL19, FBXL19-AS1, FTO, HERPUD1, RNF167, SLC25A11, TMEM256, ENSG00000262481,
CD68, ENSG00000288748, ENSG00000288929, RPL26, ENSG00000263809, ENSG00000288750, PIGL, MAP2K3, NSRP1, AC104984.2, hsa-mir-423, MIR423, MIR3184, PSMB3, CCR7, DHX8, ENSG00000250282, SPAG9, AKAP1, MTMR4, DDX42, FDXR, MRPS7, GGA3, WBP2,
SNHG20, SEC14L1, SCARNA16, MIR6516, TMC6, P4HB, DTNA, INO80C, ENSG00000267140, ENSG00000289891, RPL17-C18orf32, RPL17, SNORD58B, MKNK2, NCLN, CACTIN, MPND, MIR7-3HG, MIR7-3, XAB2, PET100, ENSG00000268400, RDH8, ZNF823, ZNF440,
ZNF799, ENSG00000268744, ZNF443, ENSG00000268870, AC010319.3, ENSG00000213999, ENSG00000064489, RFXANK, BORCS8, ZNF43, MIR6887, ZNF790, ZNF875, CATSPERG, ZNF576, IRGQ, SRRM5, ZNF221, OPA3, ZNF615, PPP1R12C, AC010327.8, UBE2S, ZNF416, LAPTM4A,
ENSG00000223734, FAM228B, CIMIP6, EHBP1, SNRPG, PAIP2B, ENSG00000281162, ENSG00000289167, IWS1, HNMT, RND3, PPIG, AC079305.1, COL5A2, ENSG00000233766, NDUFS1, EEF1B2, ENSG00000287498, DNPEP, ENSG00000289018, LOC100289473, CHMP4B, ZNF341-AS1, MANBAL, UBE2V1,
ENSG00000236352, AURKA, CSTF1, MRPL39, PDXK, GUCD1, XBP1, Z93930.2, ASCC2, PDXP, SUN2, RPL3, SNORD43, ACO2, ENSG00000224856, THUMPD3-AS1, ENSG00000288926, TRAK1, C3orf86P, QRICH1, ENSG00000290315, IHO1, TMEM115, LINC00877, RPL24,
ENSG00000244119, TPRA1, CDV3, MSL2, SLC35G2, TIPARP, LINC00886, GFM1, SEC62, FHL1P1, AC092933.2, WFS1, ACOX3, TRMT44, BOD1L1, MIR5091, RBM47, NFXL1, SCFD2, MRPL1, NUDT9, PDLIM5, ENSG00000246560, TBCK, AIMP1,
CYP2U1-AS1, MCUB, MAD2L1, ENSG00000250938, TBC1D9, ENSG00000273472, LOC105377503, SPEF2, MTREX, DHX29, SCAMP1, SCAMP1-AS1, MEF2C, GIN1, PPIP5K2, HSPA4, AC113410.4, CDKL3, VTRNA1-1, ENSG00000292256, ENSG00000288892, DIAPH1, LINC01844, CSNK1A1, MIR378A,
SLU7, LINC01485, RUFY1, AL136361.1, HMGN4, ABT1, ZNF165, AL121944.1, AL358933.1, ZSCAN16-AS1, MRPS18B, PPP1R10, DHX16, GTF2H4, ENSG00000288473, HCG27, AL662844.4, APOM, CSNK2B, GPANK1, LY6G5C, BRD2, RPL10A, UBR2, YIPF3,
VEGFA, LOC730101, DST, COX7A2, ORC3, RARS2, CCNC, SESN1, CEP57L1, DDO, DSE, BCLAF1, LOC124901408, ARID1B, CYCS, ERV3-1, RNU6-1229P, BAZ1B, ATP5MF, ATP5MF-PTCD1, ZCWPW1, PRKRIP1, MDFIC, AHCYL2, ENSG00000214106,
LOC105375587, LMBR1, KCTD9, CDCA2, BNIP3L, UBXN8, RNU6-323P, ENSG00000289275, ASPH, MRPS28, CFAP418, CFAP418-AS1, TAF2, AP005717.2, PUM3, ENSG00000289552, ADIPINT, RGS3, CNTRL, TRUB2, COQ4, EHMT1, ARRDC1-AS1, LINC01409, ENSG00000291215,
KCNAB2, ACOT7, RERE, AL139424.3, AC254633.1, DNAJC16, PNRC2, SRSF10, PAFAH2, ARID1A, IFI6, AL360012.1, RNU11, SMIM12, ZMYM1, MRPS15, CAP1, LOC107984948, PRDX1, ENSG00000291138, ENSG00000237352, ATG4C, PGM1, LINC01788, GNG5,
CTBS, PKN2, RPL5, DNTTIP2, ALG14, LINC02607, S1PR1, ENSG00000225938, RNPC3, RNPC3-DT, TMEM167B, TMEM167B-DT, LOC101928718, DDX20, WDR3, GDAP2, ENSG00000244619, POLR3GL, ANKRD34A, ENSG00000289041, ARNT, MINDY1, GABPB2, CDC42SE1, S100A4,
ENSG00000289935, RPS27, PMVK, AL451085.1, ARHGEF2, LMNA, NDUFS2, ENSG00000289141, SMG7, TPR, ODR4, RGS2, RNU6-89P, GOLT1A, GYG2P2, RBBP5, DTL, INTS7, ENSG00000227925, LBR, SDE2, ENSG00000289341, SPRTN, EXOC8, ENSG00000229291,
ENSG00000224727, DRC8, CREM, ENSG00000289299, ARID5B, VPS26A, PSAP, CFAP70, FRA10AC1, ENSG00000166272, TAF5, MXI1, ENSG00000279982, IFITM3, PRADX, TSSC4, AC090587.2, ZNF143, ZNF143-AS1, ENSG00000289518, ENSG00000289919, ANO3, ACCS, ACP2, CLP1,
CTNND1, OR9Q1, LPXN, ENSG00000255139, MS4A14, SNX15, KAT5, FIBP, B4GAT1-DT, RNF121, XNDC1N, XNDC1N-ZNF705EP-ALG1L9P, C2CD3, PPME1, AP003031.1, FZD4, ENSG00000245552, MTMR2, CRYAB, RPS25, TRAPPC4, ENSG00000283704, CBL, MSANTD2, DCP1B,
AC005342.1, VAMP1, C12orf57, RNU7-1, U47924.2, A2M, EPS8, ENSG00000256372, ALG10B, CPNE8, PFKM, TMT1A, ENSG00000289695, TFCP2, IGFBP6, PRR13, ENSG00000257379, MAP3K12, COPZ1, ENSG00000289854, SUOX, PAN2, TIMELESS, NACA, ARHGAP9,
MARS1, DDIT3, LOC128125814, TSPAN31, MIRLET7IHG, AC048341.2, GNS, ZFC3H1, THAP2, MRPL42, CEP83, CEP83-DT, CRY1, AC078929.1, ENSG00000257129, C12orf76, OAS1, RPLP0, ANAPC5, LINC01089, DHX37, EP400P1, CHFR, ZNF140, CRYL1,
POMP, ENSG00000289569, ENSG00000226519, SMIM2-AS1, DHRS12, ENSG00000231856, RBM26, RBM26-AS1, PCCA, ENSG00000274605, LOC101929718, METTL3, LRP10, HOMEZ, DHRS4-AS1, AP4S1, MIS18BP1, NEMF, L2HGDH, PSMA3-AS1, SIX1, WDR89, LOC105370532, MIR4708, RAD51B,
SRSF5, LIN52, AF111167.1, ENSG00000289340, ENSG00000259687, FLVCR2, CIPC, ENSG00000259164, CEP128, TNFAIP2, ENSG00000289917, EIF5, ENSG00000291313, KATNBL1, AC113146.1, KNL1, EHD4-AS1, B2M, PATL2, AC051619.8, GALK2, COPS2, POLR2M, RNU5A-1, RNU5B-1,
DENND4A, ENSG00000261423, ADPGK, ISLR, FAM219B, SEC11A, ENSG00000286505, ENSG00000259375, ABHD2, AC013565.3, POLG, POLG-DT, NGRN, ENSG00000259320, BFAR, EEF2K, UBFD1, EARS2, SH2B1, AC133550.3, ENSG00000198106, ENSG00000289029, PAGR1, DCTPP1, ZNF764,
ENSG00000288983, ZNF668, ZNF646, LONP2, RPGRIP1L, DDX19A, DDX19A-DT, ST3GAL2, COG4, SF3B3, ENSG00000260156, PIEZO1, DRC4, MED31, C17orf100, ELP5, CTDNEP1, TNFSF13, AC016876.3, PER1, AC020558.1, LINC03146, RPL23A, TAOK1, AC068025.1,
MIR4523, SLFN5, AC022916.1, ENSG00000267321, PSMD3, NR1D1, RARA, DUSP3, HROB, DCAKD, HEXIM1, AC142472.1, NME1-NME2, NME1, MRPS23, VMP1, PTRH2, DDX5, CEP95, NOL11, PRO1804, H3-3B, UNK, MIR4738, AC087289.5,
SNHG16, AC015802.4, YES1, TGIF1, ENSG00000177337, PTPRM, LOC124904242, TRAPPC8, AC009831.1, RNF125, ENSG00000263917, LOC105372107, ENSG00000267322, TCF4, BSG, MED16, RNU6-9, CIRBP, UQCR11, ENSG00000267059, GADD45B, RFX2, TRIP10, SNAPC2, C19orf38,
ZNF763, ENSG00000196826, ZNF564, RFX1, AC022098.4, GTPBP3, CCDC124, ENSG00000269145, KXD1, ENSG00000266904, ZNF56P, AC092329.4, ENSG00000269107, ENSG00000283201, WDR62, THAP8, ZNF146, ZNF565, ZNF573, SIRT2, NFKBIB, ZNF546, AKT2, EXOSC5, BCKDHA,
PCAT19, GSK3A, ENSG00000279539, CALM3, PPP5D1P, SEC1P, TEAD2, PRRG2, NOSIP, ENSG00000268889, ZNF808, ZNF611, ZNF331, KMT5C, ZNF524, FIZ1, TMEM18, TMEM18-DT, ENSG00000288786, SF3B6, EIF2B4, SNX17, GALM, EML6, RTN4,
ENSG00000290071, RPS27A, CLHC1, TMEM150A, EIF2AK3, EIF2AK3-DT, KANSL3, ACTR1B, ACTR3, AC110769.2, R3HDM1, ZRANB3, MMADHC, MMADHC-DT, ARL6IP6, PRPF40A, FASTKD1, HNRNPA3, AC079305.3, MIR4444-1, SESTD1, HIBCH, HSPE1, HSPD1, HSPE1-MOB4,
BZW1, BZW1-AS1, RPL37A, RPL37A-DT, AC114803.1, EFHD1, TMEM230, ENSG00000243961, MKKS, TM9SF4, KIF3B, ENSG00000287850, AL109614.1, TTI1, RPRD1B, LPIN3, ACOT8, ZSWIM3, AL035106.1, PCK1, GNAS, PSMA7, ADRM1, TCFL5, CCT8,
KRTAP23-1, PAXBP1, EPCIP-AS1, ENSG00000237945, TRPM2, PRMT2, BCL2L13, TEF, NDUFA6, NDUFA6-DT, AL021878.2, CYB5R3, LOC124906209, LMCD1, VGLL4, TMEM43, NKIRAS1, STT3B, MLH1, EPM2AIP1, ULK4, CDC25A, UBA7, GNAI2, PARP3,
RRP9, SEMA3G, ENSG00000174840, AC092418.2, C3orf38, BBX, PHLDB2, NAA50, TIMMDC1, ENSG00000272662, POLQ, RAB7A, TMCC1, COPB2, COPB2-DT, PARL, RPSAP31, ENSG00000283765, EIF4A2, AC112907.3, BCL6, PCYT1A, SLC2A9-AS1, WDR1, ENSG00000289865,
ZBED11, ENSG00000288606, NCAPG, DCAF16, ATP5MGP3, PI4K2B, ENSG00000248227, OCIAD1, SRP72, ENSG00000289393, RCHY1, THAP6, G3BP2, USO1, CCNI, ENSG00000289496, HNRNPD, ENSG00000272677, GSTCD, INTS12, GAR1, GAR1-DT, CAMK2D, SNHG8, SNORA24,
ENSG00000286320, ANAPC10, ABCE1, ENSG00000285713, FBXW7, ENSG00000289139, CCT5, TRIO, ADAMTS12, EGFLAM, EGFLAM-AS5, MIR5687, ANKRD55, ATG10, NR2F1, CAST, ERAP1, RIOK2, AC008883.3, SLC25A46, CEP120, LYRM7, BRD8, KIF20A, CDC25C,
CTNNA1, ANKHD1, ANKHD1-EIF4EBP3, APBB3, SLC35A4, DCTN4, SLC36A1, EBF1, LINC02202, FAF2, MAPK9-DT, BTNL9, AC008443.4, ENSG00000289368, C6orf62, LINC02828, H2BC12, H2AC12, MIR3143, PPP1R11, TUBB, DDX39B, DDX39B-AS1, PRRC2A, ENSG00000289375,
BAG6, HSPA1A, HSPA1L, HSPA1B, ENSG00000289829, SKIC2, NELFE, AL645941.3, RGL2, ENSG00000289100, TAPBP, BLTP3A, KCTD20, PXT1, SRSF3, C6orf89, MAD2L1BP, AL136131.3, HSP90AB1, GSTA4, RN7SK, CDC50A, AKIRIN2, AFG1L, REV3L,
TRAF3IP2-AS1, ENPP3, TMEM242, ENSG00000271040, ETV1, TOMM7, ENSG00000286703, ENSG00000259826, PURB, RNU6-973P, ENSG00000291153, PMS2P4, PTPN12, CD36, SRI, ENSG00000236861, BET1, PDK4, ZNHIT1, ING3, FMC1, FMC1-LUC7L2, ABCB8, PCM1, ASAH1,
DMTN, TNFRSF10B, TNFRSF10B-AS1, CHMP7, ZNF395, ERLIN2, LOC102723701, PEX2, ENSG00000288756, ZBTB10, PSMC2P2, CA1, POLR2K, UBR5, KLF10, OXR1, NUDCD1, ENY2, EIF3H, AC068228.3, RNF139, ENSG00000253438, PCAT2, ENSG00000261220, DENND3,
DENND3-AS1, BNC2, HAUS6, IFT74, APTX, SMU1, CNTFR, ABHD17B, C9orf85, ZFAND5, ENSG00000288865, TLE4, NAA35, CENPP, ERCC6L2-AS1, ERCC6L2, DNAJC25, DNAJC25-GNG10, LRRC37A5P, FKBP15, SLC31A1, RABEPK, FPGS, ST6GALNAC6, ABL1,
ENSG00000289570, DDX3X, PHF8, RPS4X, ABCB7, RPL39, LOC107985694, NKAP, ENSG00000282933, THOC2, IKBKG, ENSG00000227634, LINC02606, TARDBP, MTOR, MTHFR, TNFRSF8, HSPB7, RNU1-1, AL137802.2, LOC107985101, LOC105376805, ALDH4A1, LINC00339, LINC01635,
ENSG00000289694, RPL11, STPG1, LOC124904769, PHACTR4, UTP11, NDUFS5, LINC02811, ZMPSTE24, ENSG00000259943, MED8, SZT2, RNU5D-1, MOB3C, CMPK1, LOC100652967, SCP2, CPT2, TCEANC2, TMEM59, MIR4781, PLPP3, ENSG00000290013, HSD52, FGGY,
NFIA-AS1, TM2D1, MIER1, CRYZ, TYW3, ENSG00000230863, RABGGTB, ADGRL2, LRRC8B, ZNF326, ENSG00000228175, CDC7, STXBP3, LAMTOR5, LAMTOR5-AS1, DCLRE1B, AP4B1, CSDE1, RNVU1-19, AC253572.2, ENSG00000290121, H2AC20, H2BC21, RPRD2, PI4KB,
RFX5, RFX5-AS1, POGZ, INTS3, AL162591.2, CKS1B, KRTCAP2, MTX1, GBA1, CLK2, LOC105371729, LAMTOR2, SLC25A44, TSACC, CCT3, USF1, ENSG00000289121, AL592295.4, AL592295.5, ATF6, ATF6-DT, ENSG00000259788, DCAF6, PRDX6, KLHL20,
ZBTB37, GAS5, CACYBP, LOC105371622, CDC73, DDX59, DDX59-AS1, TMEM9, SNRPE, ENSG00000237379, PFKFB2, RRP15, NVL, LOC124904530, TSNAX, TSNAX-DT, TSNAX-DISC1, ENSG00000287856, LINC01348, MAP1LC3C, BX323046.2, AHCTF1, DIP2C-AS1, ENSG00000289994, AL513303.1,
MANCR, NMT2, MINDY3, VIM, ACBD5, TMEM273, CCAR1, DDX21, SUPV3L1, ADK, AP3M1, POLR3A, HECTD2, ENTPD1-AS1, HIF1AN, BTRC, OGA, KCNIP2-AS1, GBF1, STN1, TCF7L2, ABLIM1, TRUB1, CACUL1, IKZF5,
ACADSB, EEF1AKMT2, ENSG00000258539, EDRF1-DT, AC136475.5, RNH1, PNPLA2, LOC124902629, SPTY2D1, BBOX1, ARFGAP2, CNOT12, ZDHHC5, SELENOH, ZFP91, AP002358.1, OSBP, TUT1, ENSG00000255508, MTA2, TTC9C, ZBTB3, CHRM1-AS1, LGALS12, PLAAT3,
RTN3, FKBP2, LOC114841035, SAC3D1, ENSG00000278952, CDC42EP2, LTBP3, MAP3K11, MUS81, CFL1, BANF1, EIF1AD, AP001107.3, ENSG00000289560, DPP3, ENSG00000255517, KDM2A, NUDT8, LAMTOR1, CLPB, STARD10, FAM168A, EMSY, EMSY-DT, TSKU,
ANKRD42, ANKRD42-DT, ENSG00000254699, EED, ENSG00000288809, SMCO4, MAML2, MSANTD4, AP001781.1, DLAT, TIMM8B, SDHD, ENSG00000255292, ENSG00000255239, H2AX, AP000926.2, ESAM-AS1, MSANTD2-AS1, CCDC15, CCDC15-DT, ENSG00000149557, STT3A, DCPS, TIRAP-AS1, ENSG00000289936,
NINJ2-AS1, FERRY3, RAD51AP1, ING4, AC125494.1, COPS7A, AC125494.3, ENSG00000288814, LRRC23, LOC374443, LRP6, MIR614, ATF7IP, ENSG00000244573, H2AJ, FAR2-AS1, ERGIC2, ALG10, ANO6, SENP1, CCNT1, PRKAG1, LMBR1L, AQP6, RACGAP1,
LARP4, AC008121.2, PCBP2, TARBP2, ITGA7, PA2G4, RPL41, ENSG00000144785, CNPY2, PTGES3, STAT6, OS9, MDM2, DUSP6, SOCS2, NR2C1, LTA4H, RIC8B, ENSG00000257545, CORO1C, ANKRD13A, ENSG00000280426, PPP1CC, ENSG00000279925, RBM19,
GCN1, ACADS, RHOF, VPS33A, ENSG00000256861, DENR, KMT5A, SFSWAP, GOLGA3, SAP18, LOC124900339, STARD13, AL627232.1, ENSG00000215483, DNAJC15, CDADC1, ENSG00000288743, OBI1, ENSG00000259060, HNRNPC, TOX4, RAB2B, TRDJ1, TRDD3, RBM23,
ENSG00000237054, ACIN1, C14orf119, NGDN, DHRS4L1, TINF2, ENSG00000289979, SRP54, ENSG00000258704, SEC23A, SEC23A-AS1, TRAPPC6B, PNN, PNN-AS1, FBXO33, LOC105370460, PRPF39, ARF6, ENSG00000214900, ENSG00000258503, GMFB, FBXO34, FBXO34-AS1, PCNX4, PCNX4-DT,
MNAT1, HSPA2, RDH11, SIPA1L1, ACYP1, AHSA1, VIPAS39, ENSG00000258446, CCDC88C-DT, DICER1, DICER1-AS1, AL132801.1, INF2, AL583722.4, TEDC1, LINC02346, EMC4, FSIP1, LOC105370941, INO80, NDUFAF1, MAPDA, LCMT2, ELL3, ENSG00000287439,
GABPB1-IT1, AC023906.3, RSL24D1, PIGB, PIGBOS1, ZNF280D, ICE2, RORA-AS1, LACTB, SNX1, CIAO2A, PPIB, WHAMM, RAMAC, KIF7, CHD2, ARRDC4, TTC23-AS1, LINS1, ASB7, ENSG00000215154, LOC652276, KCTD5, ENSG00000279901, TXNDC11,
ERCC4, AC130650.2, XYLT1, RPS15A, ARL6IP1, ENSG00000260342, SMG1, ENSG00000260352, COQ7, COQ7-DT, ACSM3, CCNYL7, LCMT1, LCMT1-AS1, NUPR1, SPNS1, ENSG00000261067, ALDOA, CD2BP2, ENSG00000260219, FBRS, SETD1A, AC135048.3, CHD9, MT1E,
RNU6-20P, CFAP20, ENSG00000260927, LINC02126, PHAF1, PSKH1, DDX19B, ZNF19, AP1G1, ATXN1L, IST1, GLG1, ZNRF1, DYNLRB2, ENSG00000259867, AC099524.1, ENSG00000289733, OSGIN1, PSMB6, PFN1, NEURL4, ENSG00000224647, TMEM102, EIF4A1, ENSG00000264772,
MPDU1, MPDU1-AS1, SHBG, SAT2, WRAP53, TP53, ALOXE3, MIR4521, GAS7, ENSG00000251537, AC005324.5, ALKBH5, SHMT1, B9D1, SNORD42B, RNU6-920P, RHOT1, ZNF207, MIR632, ENSG00000289211, ACACA, CWC25, ENSG00000265799, VPS25, PSME3,
AOC3, TMEM101, GPATCH8, DBF4B, KIF18B, ENSG00000267334, NMT1, ACBD4, HEXIM2, ENSG00000224505, ATP5MC1, SPOP, PDK2, AC007114.2, AC015813.1, ENSG00000289147, CLTC, AC091271.1, ENSG00000213228, INTS2, CCDC47, GH1, RGS9, KPNA2, PRKAR1A,
TMEM94, CASKIN2, SMIM5, MXRA7, ENSG00000283914, RPTOR, ENSG00000289764, AP000894.4, CHMP1B, ROCK1, RIOK3, SS18, SLC14A2, ACAA2, SCARNA17, ENSG00000252139, PALM, POLR2E, ADAT3, SCAMP4, TIMM13, ENSG00000288906, YJU2, ENSG00000280247, RPL36,
RFX2-AS1, GPR108, ZNF426, ZNF426-DT, FBXL12, DNM2, MIR638, TMED1, ZNF20, GET3, FARSA, RAD23A, DAND5, LOC124904642, TPM4, AP1M1, AC020911.3, TSSK6, NDUFA13, ENSG00000258674, SCGB2B2, ZNF302, ENSG00000279329, ZNF181, AC020910.5,
LGI4, RBM42, LIN37, PROSER3, AC092295.1, ZNF260, ZNF850, ZNF850-DT, ENSG00000267422, FBXO27, GMFG, RAB4B, ENSG00000171570, CEACAM16-AS1, EML2, QPCTL, SNRPD2, DACT3-AS1, ZC3H4, CARD8, TMEM143, SPHK2, RPL18, RPS11, NR1H2,
PPP2R1A, ZNF610, ZNF701, LENG1, AC020922.4, ZNF581, ZSCAN5A, ZSCAN5A-AS1, RPL23AP79, RPS7, LOC124907726, KLF11, TTC32, ENSG00000271991, TP53I3, HADHA, HADHB, MRPL33, BABAM2, RBKS, HEATR5B, GPATCH11, SRSF7, GEMIN6, AC010883.1,
LRPPRC, ENSG00000288707, CALM2, ENSG00000273269, ACYP2, PUS10, PEX13, ENSG00000273763, SPRED2, C1D, PNO1, DNAAF10, GMCL1, PCBP1-AS1, DYSF, TPRKB, DGUOK, LOC102724497, RETSAT, ELMOD3, ST3GAL5, ANKRD33BP1, LINC03052, ENSG00000291126, LMAN2L,
TXNDC9, EIF5B, TMEM182, ACOXL-AS1, DBI, C2orf76, RNU4ATAC, ENSG00000265451, MAP3K2, MAP3K2-DT, ENSG00000232606, ENSG00000287115, ORC4, MBD5, NMI, ARL5A, TTC21B, DHRS9, LINC01960, NABP1, ENSG00000288900, CAVIN2, STK17B, TYW5, MAIP1,
NIF3L1, PPIL3, CDK15, BMPR2, AC064836.3, IDH1, XRCC5, ARPC2, SLC19A3, RNA5SP121, PSMD1, COPS7B, COL6A3, ZNF343, ENSG00000256566, PCNA, CDS2, SLX4IP, RRBP1, AL117332.1, CBFA2T2, AHCY, MYH7B, GSS, PROCR,
ACTR5, ZHX3, SGK2, FITM2, LINC01275, STX16, USP16, AF129075.2, MRAP, SON, ATP5PO, AATBC, COL6A1, Z99774.1, MIATNB, ENSG00000275942, ENSG00000276991, RHBDD3, EWSR1, DRG1, Z82244.2, EIF3D, PICK1, TNRC6B, ST13,
XPNPEP3, DESI1, XRCC6, SNU13, PACSIN2, PARVB, LOC124905134, NCAPH2, LMF2, ITPR1, OGG1, RPL32, NR2C2, FGD5-AS1, HACL1, RBMS3, RBMS3-AS3, GOLGA4, SCN11A, WDR48, LOC105377035, TCAIM, AC104187.1, KIF15, CCRL2,
CCR5AS, ELP6, SLC25A20, WDR6, MIR5193, SEMA3B, DCAF1, UQCC5, ARF4, RNU2-10P, ATXN7, FOXP1, ZBTB11, ZBTB11-AS1, FCF1P3, AC117509.1, CCDC80, KALRN, RPN1, MRPL3, LOC105374114, CEP70, ATP1B3, EEF1A1P45, WWTR1,
WWTR1-AS1, AADACP1, AC117394.2, ENSG00000289885, RNA5SP146, ENSG00000260572, TERC, Telomerase-vert, AP2M1, ALG3, EEF1AKMT4, EEF1AKMT4-ECE2, PSMD2, ETV5, LINC02026, ENSG00000271483, ATP13A3, RNF168, DRC9, RNA5SP152, LCORL, SOD3, SEPSECS, ENSG00000281501, LINC02265,
AASDH, ENSG00000269921, POLR2B, NOA1, ANKRD17, LIN54, HSD17B11, TIGD2, EIF4E, H2AZ1, HADH, LOC105377366, CCNA2, JADE1, ENSG00000145391, MIR4453HG, MIR4453, CBR4, ENSG00000251445, CLCN3, CEP44, ENSG00000177822, IRF2, ENSG00000271538, CENPU,
DAB2, PTGER4, ENSG00000289540, RPL37, PELO-AS1, IL6ST, IL6ST-DT, SETD9, GPBP1, PDE4D, PPWD1, CENPK, NSA2, GFM2, CERT1, CCNH, AC009126.1, NUDT12, SRP19, MCC, LINCADL, ENSG00000279691, C5orf15, STING1, ENSG00000254363,
PCDH12, NR3C1, LARS1, FAT2, CNOT8, AC025437.4, AC008705.2, NPM1, LOC105377730, KIAA1191, NHP2, ENSG00000289726, ZNF354A, LOC107986494, HNRNPH1, ENSG00000250222, MIR4638, AL512308.1, LYRM4-AS1, FARS2-AS1, ENSG00000288860, NOL7, ENSG00000261071, ENSG00000272269, NUP153,
ENSG00000288851, HLA-B, ENSG00000228432, AL671883.3, MICA, DDAH2, CLIC1, ENSG00000289637, C2, WHR1, DXO, PSMB8-AS1, PSMB8, PSMB9, HLA-DMA, ENSG00000248993, ENSG00000289975, KIFC1, CUTA, ILRUN-AS1, ILRUN, PPARD, CDKN1A, NFYA, RPL7L1
